Organism: Xenopus tropicalis
Source: Xenbase phenotype annotations

Genes whose perturbation gives this phenotype (2):
- rbl1 (retinoblastoma-like 1): CRISPR PMID:27739525
- rb1 (retinoblastoma 1): CRISPR PMID:27739525

Phenotype: increased cell population proliferation in optic nerve
An increased occurrence of cell population proliferation in optic nerve.
Identifier: XPO:0135227
